Cenpf
Mus musculus, miEAA, miRTarBase mature

microRNAs (4):
- mmu-miR-3473d
- mmu-miR-125a-3p
- mmu-miR-3078-5p
- mmu-miR-674-5p
